Compound: CHLOROFORM
Species: Homo sapiens
Database: Probes & Drugs

Targets (5):
- KCNK2 (potassium two pore domain channel subfamily K member 2): activator
- KCNK16 (potassium two pore domain channel subfamily K member 16): blocker
- TRPM3 (transient receptor potential cation channel subfamily M member 3): antagonist
- KCNK17 (potassium two pore domain channel subfamily K member 17): blocker
- LMNA (lamin A/C): biochemical pActivity 4.55
